Organism: Homo sapiens
Source: Harmonizome dataset COSMIC Cell Line Gene CNV Profiles
Set type: cell line
Association: gene-cell line associations by copy number variation of gene across cell lines
Measurement: copy number variation by microarray

Low copy number (8):
ARHGEF35 ARHGEF5 ARHGEF34P CTAGE4 OR2A1 OR2A7 OR2A9P RNU6-57P

Set: KO52
cell line derived from haematopoietic_and_lymphoid_tissue (Cancer Cell Line Encyclopedia)
